Organism: Mus musculus
Source: miEAA, miRBase Seed family mature

microRNAs (1):
- mmu-miR-1899

microRNA set: GCGAUGG
